Organism: Homo sapiens
Source: ChEA3, GTEx co-expression library
Content: the 300 genes whose expression follows the factor's most closely across GTEx samples

Co-expressed genes (300):
FAM163A RPTOR FOXK2 CACNA1H BAIAP3 RIMBP2 NEUROD4 NCOR2 DPH1 HERC2 MPDU1 SYNGAP1 TRRAP GSTK1 POU1F1 FBXO10 MYEF2 C14orf39 CHST8 CHD5 HTATSF1 IGSF1 MIR7-3HG TAF6 MEF2D
MYO15A PRL SIX6 THRB GOLGA3 CEP126 OTUD3 MNT GH1 DMWD KPNA6 SPEG CNGA3 ZNF667 RNF216 TTBK2 DCP1B TP53BP1 ARFGAP1 PTPRN LINC00632 GPR50-AS1 ZRANB1 VWA5B1 BPIFB3
COL22A1 SLC4A8 EIF4ENIF1 ALK SCAF1 EXOC3 HUWE1 RUSC2 PRPF8 LHX3 SLC35D2 ZNHIT1 SMG6 GHRHR TSPYL2 ARHGAP36 CNDP2 ZFR2 CCDC181 ZNF142 TNKS KCNMA1 RANBP3 DZIP3 KLHL21
AGO3 ANKRD11 LBX2-AS1 UBN2 CFAP91 TESK1 PHF21B RANBP2 EP400 ZNF10 WHRN TMEM256 MFSD1 IFNAR1 CAT PELP1 MAP3K11 KLHL29 CFAP95 CITED1 DLGAP4 L3MBTL1 CDK20 FOXO6 USP5
VWA7 USP34 ANKRD42 IFT172 KCNQ4 ENTREP3 NAALAD2 DLK1 SETD1A AHI1 GHSR LINC01201 KSR2 JMY SLC39A11 NBAS PHC1 REEP1 ASIC4 PRRC2B MEG9 PCDHB14 PROP1 FEM1B AP3D1
HCFC1 CSRNP2 ULK1 PLD3 FAM131A IFT81 ALG6 DIP2C SOBP RIPK3 ZNF446 ACAA1 HDAC5 PHF13 CBARP GALK1 RBBP6 SFT2D1 ZNF483 SMPD4 DAPK3 SELENOF FAM227A UBR4 BBS5
CYB561D2 RPRD2 CIAO2A SUPT6H ZDBF2 SIGIRR ZFP41 KCNH2 OCEL1 ECHDC1 MYL12B DLG5 DDX24 PHF1 ZNF607 IRS4 LRP2BP AP4M1 TPH2 CHGB NR1H3 PCSK1N C19orf44 TALDO1 GPR135
GUSB TUT4 KCNMA1-AS1 ITPA RNPEP PTPN18 COL11A2 PPCS POMC TTC4 ZBTB9 ZDHHC6 DAZAP2 SAP130 MAP6 PNMA1 RTEL1 ZFHX2 PAFAH1B1 DNAJC17 CCDC74A LAMTOR1 PLAGL1 BLTP2 IRGQ
DHX57 TTLL11 PPP1CA GPR50 PROSER2 HCFC2 SUPT5H MBD5 ZP1 AMOTL1 HSD17B4 SPINDOC TMEM63C PRUNE2 CACNA1C IFNGR2 FCGRT PRPF40B TMBIM6 GNB3 BRD3 CUL1 ZNF236 CASP10 PLEKHO1
TSNAXIP1 GID4 GTF2IRD1 PBXIP1 RAB5C LRFN3 DSTYK INTS11 P3H3 AK2 DNAJB5 RTBDN CAMLG HIF1AN MAST2 USP7 ALKBH5 ANP32A TSPAN14 ANKRD52 STK33 GOLGA2 PPP2R5A TAPBPL RNF139-DT
CLN3 METTL24 PECR BBS4 DACT3 ZNF48 PTOV1-AS1 EXTL3-AS1 ASAH1 OCRL SH3BGRL2 RNPS1 LRCH2 SCMH1 SNAPC2 POLR3A TFDP2 SVIL CPEB1 LYPLA2 ERP44 POMT2 ATP2B4 ST3GAL3 ZER1
NAA35 MIB2 GRIK5 LHB MORC2 NLRP1 CFAP36 DHX40 KLHL11 BAG2 QSOX2 ANXA3 ARPC3 PACRG METTL16 DYNC2I1 SDCBP IFT54 POLR2G TSPYL5 TTC3 CCDC74B GPATCH2L WIZ MSI1

Transcription factor: FOXK1 (forkhead box K1)
